# GOBP_LAMELLIPODIUM_MORPHOGENESIS

Organism: Mus musculus
Source: MSigDB 2026.2.Mm, GO biological process

lamellipodium morphogenesis

Members (19):
- Abi1 (abl interactor 1)
- Arpin (actin-related protein 2/3 complex inhibitor)
- Cd44 (CD44 antigen)
- Coro1b (coronin, actin binding protein 1B)
- Coro1c (coronin, actin binding protein 1C)
- Cttn (cortactin)
- Enpp2 (ectonucleotide pyrophosphatase/phosphodiesterase 2)
- Itgb1 (integrin beta 1 (fibronectin receptor beta))
- Kank1 (KN motif and ankyrin repeat domains 1)
- Myo9b (myosin IXb)
- Pdpn (podoplanin)
- Plekho1 (pleckstrin homology domain containing O1)
- Rreb1 (ras responsive element binding protein 1)
- Snx1 (sorting nexin 1)
- Snx2 (sorting nexin 2)
- Src (src proto-oncogene, non-receptor tyrosine kinase)
- Vil1 (villin 1)
- Wasf1 (WASP family, member 1)
- Wasf2 (WASP family, member 2)

Exact source: GO:0072673
